microRNA set: Neoplasms germ cell and embryonal
Species: Homo sapiens
Database: miEAA, MNDR precursor

microRNAs (355):
hsa-mir-659, hsa-mir-92b, hsa-mir-32, hsa-mir-146b, hsa-mir-33a, hsa-mir-181d, hsa-mir-30b, hsa-mir-154, hsa-mir-28, hsa-mir-23a, hsa-mir-296, hsa-mir-1296, hsa-mir-149, hsa-mir-942, hsa-mir-1207, hsa-mir-522, hsa-mir-1266, hsa-mir-27a, hsa-mir-532, hsa-mir-106b, hsa-mir-10a, hsa-mir-625, hsa-mir-4306, hsa-mir-523, hsa-mir-500b,
hsa-mir-224, hsa-mir-488, hsa-mir-411, hsa-mir-216b, hsa-mir-23b, hsa-mir-205, hsa-mir-590, hsa-mir-493, hsa-mir-636, hsa-mir-638, hsa-mir-99a, hsa-mir-134, hsa-mir-192, hsa-mir-660, hsa-mir-1228, hsa-mir-337, hsa-mir-769, hsa-mir-1245a, hsa-mir-127, hsa-mir-542, hsa-mir-1224, hsa-mir-935, hsa-mir-335, hsa-mir-571, hsa-mir-362,
hsa-mir-765, hsa-mir-520h, hsa-mir-1273c, hsa-mir-424, hsa-mir-151b, hsa-mir-326, hsa-mir-589, hsa-mir-182, hsa-mir-1299, hsa-mir-200a, hsa-mir-938, hsa-mir-302d, hsa-mir-552, hsa-mir-575, hsa-mir-3163, hsa-mir-190b, hsa-mir-99b, hsa-mir-627, hsa-mir-483, hsa-mir-432, hsa-mir-628, hsa-mir-577, hsa-mir-663b, hsa-mir-144, hsa-mir-595,
hsa-mir-193a, hsa-mir-619, hsa-mir-525, hsa-mir-410, hsa-mir-874, hsa-mir-187, hsa-mir-331, hsa-mir-1246, hsa-mir-629, hsa-mir-610, hsa-mir-498, hsa-mir-574, hsa-mir-378f, hsa-mir-642a, hsa-mir-490, hsa-mir-621, hsa-mir-212, hsa-mir-1180, hsa-mir-141, hsa-mir-451a, hsa-mir-379, hsa-mir-1179, hsa-mir-1301, hsa-mir-378h, hsa-mir-30e,
hsa-mir-361, hsa-mir-378i, hsa-mir-489, hsa-mir-3940, hsa-mir-495, hsa-mir-302e, hsa-mir-146a, hsa-mir-1293, hsa-mir-425, hsa-mir-365b, hsa-mir-300, hsa-mir-17, hsa-mir-633, hsa-mir-193b, hsa-mir-342, hsa-mir-564, hsa-mir-494, hsa-mir-345, hsa-mir-18b, hsa-mir-93, hsa-mir-204, hsa-mir-484, hsa-mir-378c, hsa-mir-301b, hsa-mir-513c,
hsa-mir-524, hsa-mir-1249, hsa-mir-197, hsa-mir-616, hsa-mir-339, hsa-mir-147b, hsa-mir-487a, hsa-mir-367, hsa-mir-637, hsa-mir-1183, hsa-mir-185, hsa-mir-744, hsa-mir-140, hsa-mir-376c, hsa-mir-513b, hsa-mir-617, hsa-mir-614, hsa-mir-148a, hsa-mir-378a, hsa-mir-658, hsa-mir-507, hsa-mir-499a, hsa-mir-518f, hsa-mir-510, hsa-mir-1286,
hsa-mir-499b, hsa-mir-95, hsa-mir-451b, hsa-mir-211, hsa-mir-378b, hsa-mir-298, hsa-mir-485, hsa-mir-1915, hsa-mir-452, hsa-mir-183, hsa-mir-1231, hsa-mir-22, hsa-mir-10b, hsa-mir-139, hsa-mir-27b, hsa-mir-15b, hsa-mir-302c, hsa-mir-519c, hsa-mir-758, hsa-mir-375, hsa-mir-18a, hsa-mir-421, hsa-mir-302f, hsa-mir-873, hsa-mir-646,
hsa-mir-545, hsa-mir-384, hsa-mir-31, hsa-mir-1323, hsa-mir-323b, hsa-mir-215, hsa-mir-711, hsa-mir-371a, hsa-mir-188, hsa-mir-381, hsa-mir-136, hsa-mir-3148, hsa-mir-320a, hsa-mir-544a, hsa-mir-148b, hsa-mir-544b, hsa-mir-642b, hsa-mir-450b, hsa-mir-603, hsa-mir-668, hsa-mir-320e, hsa-mir-1256, hsa-mir-198, hsa-mir-569, hsa-mir-302a,
hsa-mir-21, hsa-mir-1258, hsa-mir-1234, hsa-mir-605, hsa-mir-202, hsa-mir-429, hsa-mir-370, hsa-mir-1275, hsa-mir-3196, hsa-mir-503, hsa-mir-369, hsa-mir-650, hsa-mir-208b, hsa-mir-675, hsa-mir-615, hsa-mir-431, hsa-mir-107, hsa-mir-641, hsa-mir-302b, hsa-mir-657, hsa-mir-297, hsa-mir-378e, hsa-mir-96, hsa-mir-325, hsa-mir-143,
hsa-mir-1260a, hsa-mir-885, hsa-mir-663a, hsa-mir-2355, hsa-mir-449b, hsa-mir-596, hsa-mir-151a, hsa-mir-1303, hsa-mir-500a, hsa-mir-1305, hsa-mir-1245b, hsa-mir-622, hsa-mir-548c, hsa-mir-378g, hsa-mir-377, hsa-mir-200b, hsa-mir-210, hsa-mir-922, hsa-mir-640, hsa-mir-1322, hsa-mir-130b, hsa-mir-601, hsa-mir-100, hsa-mir-184, hsa-mir-15a,
hsa-mir-449a, hsa-mir-1202, hsa-mir-487b, hsa-mir-199b, hsa-mir-583, hsa-mir-492, hsa-mir-30d, hsa-mir-98, hsa-mir-130a, hsa-mir-409, hsa-mir-760, hsa-mir-662, hsa-mir-365a, hsa-mir-217, hsa-mir-1287, hsa-mir-433, hsa-mir-29c, hsa-mir-376b, hsa-mir-582, hsa-mir-449c, hsa-mir-1297, hsa-mir-323a, hsa-mir-539, hsa-mir-944, hsa-mir-572,
hsa-mir-592, hsa-mir-1181, hsa-mir-330, hsa-mir-708, hsa-mir-504, hsa-mir-1229, hsa-mir-598, hsa-mir-3186, hsa-mir-423, hsa-mir-186, hsa-mir-648, hsa-mir-612, hsa-mir-26b, hsa-mir-591, hsa-mir-4257, hsa-mir-152, hsa-mir-1247, hsa-mir-206, hsa-mir-561, hsa-mir-374b, hsa-mir-25, hsa-mir-29a, hsa-mir-1827, hsa-mir-491, hsa-mir-299,
hsa-mir-133b, hsa-mir-155, hsa-mir-518e, hsa-mir-137, hsa-mir-551a, hsa-mir-125a, hsa-mir-34c, hsa-mir-655, hsa-mir-19a, hsa-mir-455, hsa-mir-611, hsa-mir-518c, hsa-mir-208a, hsa-mir-328, hsa-mir-20b, hsa-mir-599, hsa-mir-501, hsa-mir-126, hsa-mir-346, hsa-mir-570, hsa-mir-200c, hsa-mir-767, hsa-mir-593, hsa-mir-1290, hsa-mir-301a,
hsa-mir-527, hsa-mir-630, hsa-mir-1471, hsa-mir-567, hsa-mir-20a, hsa-mir-557, hsa-mir-135b, hsa-mir-505, hsa-mir-422a, hsa-mir-718, hsa-mir-122, hsa-mir-511, hsa-mir-600, hsa-mir-1271, hsa-mir-654, hsa-mir-602, hsa-mir-3151, hsa-mir-190a, hsa-mir-635, hsa-mir-661, hsa-mir-2110, hsa-mir-766, hsa-mir-454, hsa-mir-1909, hsa-mir-2861,
hsa-mir-502, hsa-mir-506, hsa-mir-652, hsa-mir-382, hsa-mir-1469
